regulation of vesicle-mediated transport
Mus musculus, miEAA, miRPathDB GO Biological process mature

microRNAs (2):
mmu-miR-3964 mmu-miR-133b-3p
